familial hypertriglyceridemia
Homo sapiens, Harmonizome dataset DISEASES Text-mining Gene-Disease Association Evidence Scores

A lipid metabolism disorder characterized by elevated triglyceride levels as a result of excess hepatic production of VLDL or heterozygous LPL deficiency. (Human Disease Ontology, DOID_0050527)

Set type: disease
Association: gene-disease associations from automated text-mining of biomedical literature
Measurement: association by text-mining

Genes (23):
- LPL (lipoprotein lipase)
- USF1 (upstream transcription factor 1)
- APOB (apolipoprotein B)
- APOC3 (apolipoprotein C3)
- SLC10A2 (solute carrier family 10 member 2)
- GPD1 (glycerol-3-phosphate dehydrogenase 1)
- APOA2 (apolipoprotein A2)
- APOA1 (apolipoprotein A1)
- APOA5 (apolipoprotein A5)
- APOE (apolipoprotein E)
- IGLV2-14 (immunoglobulin lambda variable 2-14)
- LPA (lipoprotein(a))
- APOC2 (apolipoprotein C2)
- INS (insulin)
- ABCG8 (ATP binding cassette subfamily G member 8)
- ABCG5 (ATP binding cassette subfamily G member 5)
- F13A1 (coagulation factor XIII A chain)
- SRI (sorcin)
- LMF1 (lipase maturation factor 1)
- SLC6A7 (solute carrier family 6 member 7)
- LIPI (lipase I)
- CETP (cholesteryl ester transfer protein)
- COG2 (component of oligomeric golgi complex 2)
